# Vasopressin-regulated water reabsorption

Organism: Homo sapiens
Source: miEAA, miRPathDB KEGG mature

microRNAs (20):
hsa-miR-106a-5p, hsa-miR-182-5p, hsa-miR-18a-5p, hsa-miR-18b-5p, hsa-miR-203a-5p, hsa-miR-206, hsa-miR-20b-5p, hsa-miR-22-3p, hsa-miR-23b-3p, hsa-miR-2861, hsa-miR-3677-3p, hsa-miR-425-3p, hsa-miR-4508, hsa-miR-4520-2-3p, hsa-miR-4763-5p, hsa-miR-4787-5p, hsa-miR-519d-3p, hsa-miR-5589-5p, hsa-miR-7154-3p, hsa-miR-93-5p
